response to other organism
Drosophila melanogaster, Gene Ontology annotations

Any process that results in a change in state or activity of a cell or an organism (in terms of movement, secretion, enzyme production, gene expression, etc.) as a result of a stimulus from another living organism.

Identifier: GO:0051707
Parent terms: is a response to external biotic stimulus; is a biological process involved in interspecies interaction between organisms
Child terms with annotated genes: response to protozoan (6); defense response to insect (9); response to oomycetes (1); response to symbiont (5); response to virus (67); response to bacterium (251); response to fungus (62); response to insect (2); defense response to other organism (262)
Aspect: biological process
Further genes annotated only to more specific terms: 505
Evidence codes: IEA electronic annotation

Genes annotated directly (1):
- Syx16 (Syntaxin 16): involved in, IEA
